# ZERANOL

Organism: Homo sapiens
Source: Probes & Drugs

Targets (10):
- HSP90AB1 (heat shock protein 90 alpha family class B member 1): biochemical pActivity 5.06
- LMNA (lamin A/C): biochemical pActivity 6.28
- CYP3A4 (cytochrome P450 family 3 subfamily A member 4): biochemical pActivity 5.4
- RORC (RAR related orphan receptor C): biochemical pActivity 4.45
- NR1I2 (nuclear receptor subfamily 1 group I member 2): biochemical pActivity 5.4; cellular pActivity 4.61
- HSP90AA1 (heat shock protein 90 alpha family class A member 1): biochemical pActivity 5.06
- ESR2 (estrogen receptor 2): biochemical pActivity 7.62
- POLB (DNA polymerase beta): biochemical pActivity 4.1
- MAPT (microtubule associated protein tau): biochemical pActivity 6.05
- ALDH1A1 (aldehyde dehydrogenase 1 family member A1): biochemical pActivity 4.4
